Organism: Mus musculus
Source: Alliance of Genome Resources curated wild-type expression
Aspect: anatomical structure

Genes expressed here (41):
- Actg1 (actin, gamma, cytoplasmic 1): (TS04, immunohistochemistry) PMID:21778137
- Aqp9 (aquaporin 9): (TS04, immunohistochemistry) PMID:12679107
- Atp1a1 (ATPase, Na+/K+ transporting, alpha 1 polypeptide): (TS04, immunohistochemistry) PMID:10837135
- Atp1b1 (ATPase, Na+/K+ transporting, beta 1 polypeptide): (TS04, immunohistochemistry) PMID:10837135
- Atp6v0c (ATPase, H+ transporting, lysosomal V0 subunit C): (TS06, immunohistochemistry) PMID:34588579
- Bmp4 (bone morphogenetic protein 4): (TS05, RNA in situ) PMID:9876182; (TS04, RNA in situ) PMID:9876182
- Cdh1 (cadherin 1): (TS07, immunohistochemistry) PMID:23728800
- Cdx2 (caudal type homeobox 2): (TS07, immunohistochemistry) PMID:8573715; (TS04, RT-PCR) PMID:36051443; 6 more
- Cxadr (coxsackie virus and adenovirus receptor): (TS04, immunohistochemistry) PMID:27226313
- Dnmt3b (DNA methyltransferase 3B): (TS06, immunohistochemistry) PMID:18814855; (TS05, immunohistochemistry) PMID:18814855
- Eomes (eomesodermin): (TS06, immunohistochemistry) PMID:15880683; (TS06, immunohistochemistry) PMID:36051443; 6 more
- Esrrb (estrogen related receptor, beta): (TS05, immunohistochemistry) PMID:31315026
- Ezr (ezrin): (TS06, immunohistochemistry) PMID:36989113
- Fgfr2 (fibroblast growth factor receptor 2): (TS05, immunohistochemistry) PMID:10415357
- Fgfr4 (fibroblast growth factor receptor 4): (TS04, RNA in situ) PMID:9771645; (TS06, RNA in situ) PMID:9771645
- Gapdh (glyceraldehyde-3-phosphate dehydrogenase): (TS20, immunohistochemistry) PMID:28864008; (TS26, immunohistochemistry) PMID:28864008
- Gcm1 (glial cells missing homolog 1): (TS22, RNA in situ) PMID:28864008
- Hgf (hepatocyte growth factor): (TS20, RNA in situ) PMID:33455972
- Hspg2 (perlecan (heparan sulfate proteoglycan 2)): (TS05, RNA in situ) PMID:9142982
- Krt8 (keratin 8): (TS12, immunohistochemistry) PMID:22770845
- Lep (leptin): (TS04, immunohistochemistry) PMID:9464852
- Limk1 (LIM domain kinase 1): (TS11, RNA in situ) PMID:8541208
- Met (met proto-oncogene, receptor tyrosine kinase): (TS20, RNA in situ) PMID:33455972
- Mki67 (antigen identified by monoclonal antibody Ki 67): (TS04, immunohistochemistry) PMID:36051443; (TS05, immunohistochemistry) PMID:36051443; 1 more
- Pard6b (par-6 family cell polarity regulator beta): (TS06, immunohistochemistry) PMID:36989113; (TS08, immunohistochemistry) PMID:36989113
- Pdgfra (platelet derived growth factor receptor, alpha polypeptide): (TS06, knock-in reporter) PMID:12748302
- Phlda2 (pleckstrin homology like domain, family A, member 2): (TS07, RNA in situ) PMID:10594239
- Rac1 (Rac family small GTPase 1): (TS05, immunohistochemistry) PMID:14516655
- Rif1 (replication timing regulatory factor 1): (TS05, immunohistochemistry) PMID:15042697
- Rps6 (ribosomal protein S6): (TS05, immunohistochemistry) PMID:39332412
- Scrib (scribbled planar cell polarity): (TS08, immunohistochemistry) PMID:36989113; (TS06, immunohistochemistry) PMID:36989113
- Slc16a1 (solute carrier family 16 (monocarboxylic acid transporters), member 1): (TS26, immunohistochemistry) PMID:35670667
- Slc16a3 (solute carrier family 16 (monocarboxylic acid transporters), member 3): (TS26, immunohistochemistry) PMID:35670667
- Slc2a1 (solute carrier family 2 (facilitated glucose transporter), member 1): (TS25, immunohistochemistry) PMID:10199793
- Slc2a3 (solute carrier family 2 (facilitated glucose transporter), member 3): (TS25, immunohistochemistry) PMID:10199793
- Sox2 (SRY (sex determining region Y)-box 2): (TS04, RT-PCR) PMID:36051443
- Tes (testin LIM domain protein): (TS05, knock-in reporter) PMID:17937400; (TS04, knock-in reporter) PMID:17937400
- Tet1 (tet methylcytosine dioxygenase 1): (TS17, RNA in situ) PMID:29108636; (TS20, RNA in situ) PMID:29108636
- Tet2 (tet methylcytosine dioxygenase 2): (TS20, RNA in situ) PMID:29108636; (TS17, RNA in situ) PMID:29108636
- Tet3 (tet methylcytosine dioxygenase 3): (TS17, RNA in situ) PMID:29108636; (TS20, RNA in situ) PMID:29108636
- Tpbg (trophoblast glycoprotein): (TS08, immunohistochemistry) PMID:15977177

Further genes annotated to more specific terms (250):
Bmpr1a, Dll1, Racgap1, Msx1, Sod2, Epor, Prl2a1, Runx1, Ctsb, Emilin2, Gata3, Tle3, Mageb16, Samd1, Slc34a2, Gpx4, Tead4, Faah, Prl7c1, Ncf1, Emilin1, Lama1, Prdm1, Ext1, Kitl,
Tex19.1, Hsd17b12, Rhox5, Eftud2, Spint1, Dusp9, Hand1, Sox21, Rhox4b, Slc38a4, Ptgs2, Zfp281, Pcp4, Melk, Elk3, Plac1, Kit, Nsdhl, Htra1, Efna3, Dsp, Epo, Kazn, Irx3, Ctsj,
Csf1r, Gtf2ird1, H2az1, Dtl, Acvr1b, Thbd, Lrp2, Phb1, Ada, Hmgb1, Ctsl, Prl7d1, Dnajb6, Tfap2c, Dnmt1, Brpf3, Ahnak, Slc7a5, Mfap2, Huwe1, Lgr5, Timeless, Gpx2, Tmed2, Dlx3,
Plau, Jag2, Itgb3, Vegfa, Mapk3, Pgf, Mageb1, Cd81, Lamc1, Mad2l2, Fgf2, Tipin, Prl3d2, Ahctf1, Prl4a1, Arhgef16, Plaur, Ccnd3, Cnr1, Snai1, Itga6, Mir465, Ctsd, H13, Itgb1,
Slc22a3, Dll3, Cd34, Gpx3, Mageb5, Hsd17b7, Kif4, Prl3d3, Prl7b1, Mageb18, Kcnq1, Bsg, Nog, Prl8a1, Frs2, Prl2c3, Kctd11, Magee2, Akt1, Magee1, Nr6a1, Prl3d1, Sfn, H19, Rhbdf1,
Chrd, Prss8, Mmp9, Efnb1, Klf6, Krt7, Hspa1a, Ptma, Prl6a1, Aff1, Bap1, Jag1, Pnpla6, Sox17, Sfmbt2, Cxcl14, Lamb1, Magel2, Tead1, Prl5a1, Aplf, Kmt5a, Plet1, Nasp, Vps26a,
Cebpb, Stra6, Hoxc9, Mybl2, Fst, Rtcb, Efna1, Gata2, Sod3, Itga4, Igf2, Sox9, Serpine2, Yy1, Pofut2, Acvr2b, Cybb, Nek6, Magea8, Ran, Tpbpa, Ncf2, Mageb3, Krt5, Dll4,
Myc, Matn4, Cyba, Magea10, Prl2c5, Hopx, Flvcr1, Maged2, Mageb4, Krt19, Lztr1, Col4a1, Hdac1, Hmox1, Prl3b1, Zdbf2linc, Mirc5, Mbtps1, Ccn1, Adm, Nid2, Magea6, Elf5, Smarca4, Mageh1,
Pthlh, Ascl2, Igf2r, Cdh3, Itgav, Prl8a9, Arid5b, Magea4, Aplnr, Tgfbr1, Krt18, Rybp, Sdc1, Kdr, Hnrnpl, Ncf4, Notch2, Sct, Tjp3, Lrp1, Flt1, Maged1, Tfdp1, Rela, Gadd45g,
Selenop, Magea2, Cdkn1c, Mapk1, Nucb2, Wnt7b, Mpg, Prl2c2, Cripto, Kdm8, Nhlrc2, Tmprss2, Pam16, Vcam1, Kdm3b, Trim28, St14, Pcsk6, Bmp8b, Tead3, Nid1, Tgfbr2, Lif, Brpf1, Mir465d

Structure: polar trophectoderm
Identifier: EMAPA:16048
Parent terms: part of trophectoderm
Child terms with annotated genes: ectoplacental cone (268)
